Organism: Homo sapiens
Source: miEAA, miRPathDB GO Biological process mature

microRNAs (96):
- hsa-miR-107
- hsa-miR-4678
- hsa-miR-194-5p
- hsa-miR-92a-2-5p
- hsa-miR-145-5p
- hsa-miR-29c-3p
- hsa-miR-29a-3p
- hsa-miR-765
- hsa-miR-125b-1-3p
- hsa-miR-494-3p
- hsa-miR-503-5p
- hsa-miR-31-5p
- hsa-miR-140-5p
- hsa-miR-19b-3p
- hsa-miR-200b-3p
- hsa-miR-451a
- hsa-miR-1-3p
- hsa-miR-133b
- hsa-miR-132-3p
- hsa-miR-21-5p
- hsa-miR-200c-3p
- hsa-miR-181a-5p
- hsa-miR-153-3p
- hsa-miR-410-3p
- hsa-miR-205-5p
- hsa-miR-497-5p
- hsa-miR-488-5p
- hsa-miR-101-3p
- hsa-miR-126-3p
- hsa-miR-96-5p
- hsa-miR-221-3p
- hsa-miR-424-5p
- hsa-miR-128-1-5p
- hsa-miR-519a-3p
- hsa-miR-1181
- hsa-miR-30e-3p
- hsa-miR-34c-5p
- hsa-miR-193a-3p
- hsa-miR-1277-3p
- hsa-miR-214-3p
- hsa-miR-93-5p
- hsa-miR-26a-5p
- hsa-miR-206
- hsa-miR-429
- hsa-miR-708-5p
- hsa-miR-130a-3p
- hsa-miR-130b-3p
- hsa-miR-9-5p
- hsa-miR-20a-5p
- hsa-miR-15a-5p
- hsa-miR-195-5p
- hsa-miR-34a-5p
- hsa-miR-376c-3p
- hsa-miR-124-3p
- hsa-miR-23a-3p
- hsa-miR-128-3p
- hsa-miR-6838-5p
- hsa-miR-148a-3p
- hsa-miR-17-5p
- hsa-miR-146a-5p
- hsa-miR-125a-5p
- hsa-miR-203a-3p
- hsa-miR-125b-5p
- hsa-miR-378a-3p
- hsa-miR-139-5p
- hsa-miR-27a-3p
- hsa-miR-141-3p
- hsa-miR-182-5p
- hsa-miR-218-5p
- hsa-miR-185-5p
- hsa-miR-135a-5p
- hsa-miR-19a-3p
- hsa-miR-20b-5p
- hsa-miR-6755-5p
- hsa-miR-223-3p
- hsa-miR-663a
- hsa-miR-155-5p
- hsa-miR-15b-5p
- hsa-miR-379-3p
- hsa-miR-29b-3p
- hsa-miR-448
- hsa-miR-200a-3p
- hsa-miR-381-3p
- hsa-miR-624-3p
- hsa-miR-744-5p
- hsa-miR-9-3p
- hsa-miR-199a-5p
- hsa-miR-339-3p
- hsa-miR-204-5p
- hsa-miR-106a-5p
- hsa-miR-22-3p
- hsa-miR-183-5p
- hsa-miR-625-3p
- hsa-miR-30a-3p
- hsa-miR-138-5p
- hsa-miR-184

microRNA set: regulation of signal transduction
